Transcription factor: TfIIA-L (Transcription factor IIA L) (part 1 of 3)
Species: Drosophila melanogaster
Database: TFLink, small- and large-scale evidence

Targets (7147):
0670, 1, 128up, 14, 14-3-3epsilon, 14-3-3zeta, 18w, 18w-RA, 3, 312, 4E-T, 5PtaseI, a, a10, a6, Aasdh, Aatf, Aats-gly-RB, Aats-lys-RC, Aats-val-RA, aay, ab, Abca3, ABCB7, ABCB7-RA,
ABCB7-RB, ABCD, Abcd3, abd-A, abitram, Abl, abo, Abp1, abs, Ac13E, Ac76E, Acadvl, ACAT, Acat1, Acat2, Acbp1, Acbp2, ACC, AcCoAS, Ace, Acf, Ack, Ack-like, Acn, Acox57D-p,
Acph-1, Acsl, Acsl-RA, Act42A, Act5C, Actbeta, Actn, Actn3, ACXD, Acyp2, Ada, Ada2a, Ada2b, Ada3, AdamTS-A, AdamTS-B, Adar, Adat1, Adck1, Adck5, Adf1, Adgf-A, Adgf-A2, AdipoR, Adk2,
Adk3, adp, Adsl, Adss, Aduk, Ae2, Aef1, Afg3l2, aft, Afti, AGBE, AGBE-RA, ago, AGO1, AGO2, AGO3, Agpat1, Agpat2, Agpat3, Agpat4, Agps, agt, Ahcy, AhcyL1, AhcyL2,
AIF, AIMP1, AIMP2, AIMP3, Ak3, Ak6, Akap200, aKap4, akirin, Akr1B, Akt, Aladin, AlaRS, AlaRS-m, Alas, alc, Ald1, Aldh, Aldh-III, Aldh-III-RE, Aldh-III-RI, Aldh-RA, Aldh7A1, Alg-2, Alg1,
Alg10, Alg11, Alg13, Alg14, Alg2, Alg3, Alg7, Alg9, Alh, Alh-RI, Alhambra, alien, ALiX, AlkB, Alms1a, Alp1, Alp12, Alp4, alph, alph-RE, alpha-Cat, alpha-catenin-related-RA, alpha-Catr, alpha-Est1, alpha-Est10,
alpha-Est8, alpha-Est9, alpha-Man-Ia, alpha-Man-Ib, alpha-Man-IIb, alpha-PheRS, alpha-Spec, alpha4GT1, alphaKap4, alphaSnap, alphaTub84B, alphaTub84D, Alr, AlstR-RB, alt, amd, amn, amon, AMPdeam, Amph, AMPKalpha, Amun, ana, ana1, ana2,
ana3, Ance, anchor, angel, Ank, Ankle2, Ankrd49, anne, anon-WO0172774.89, anox, Anp, Anp32a, Ant2, AnxB10, AnxB11, AnxB9, aop, aos, Aos1, AOX1, AOX3, ap, AP-1-2beta, AP-1gamma, AP-1mu,
AP-1sigma, AP-1sigma-RA, AP-2alpha, AP-2mu, AP-2sigma, Apc, APC10, ApepP, aph-1, aPKC, Apl, Aplip1, apolpp, Apoltp, app, APP-BP1, Appl, Aprt, Aps, apt, apt-RB, Apt1, AQP, aqz, aralar1,
Arc1, Arc2, Arc42, Archease, Arf1, Arf4, Arf6, ArfGAP1, ArfGAP3, Arfip, Arfrp1, Argk1, Argk2, Argp, ArgRS-m, ari-1, Ark-RB, Arl1, Arl2, Arl4, Arl5, arm, armi, Arms, Arp1,
Arp10, Arp2, Arp3, Arp5, Arp53D, Arpc1, Arpc4, arr, Ars2, Art1, Art3, Art4, Art7, Art8, Arts, aru, aru-RA, Arv1, arx, Asap, Asator, Asciz, asf1, ash2, Ask1,
asl, aSMase, AsnRS, AsnRS-m, AsnS, asp, Asph, ASPP, AspRS, AspRS-m, asrij, ast, AstA, AstA-R1, asun, Asx, Atac1, Atac2, Atac3, Ate1, Atet, Atf-2, Atg1, Atg13, Atg14,
Atg16, Atg18a, Atg18b, Atg2, Atg3, Atg4a, Atg4b, Atg5, Atg6, Atg7, Atg8a, Atg9, atl, atms, atos, Atox1, ATP6AP2, ATP7, ATP8A, ATP8B, Atpalpha, ATPCL, ATPsynB, ATPsynbeta, ATPsynC,
ATPsynCF6, ATPsynD, ATPsyndelta, ATPsynE, ATPsynF, ATPsynG, ATPsyngamma, ATPsynO, Atx2, Atxn7, aub, aurA, aurB, aus, aux, ave, awd, Axn, axo, Axs, Axs-RB, Axud1, az2, B-H1, B4,
B52, bab2, babo, babos, Bacc, baf, bai, Baldspot, ball, bam, Bap111, Bap170, Bap55, Bap60, barc, bark, barr, baz, bbc, bbc-RB, bbg, bbg-RC, BBIP1, BBS1, BBS1-RA,
bbx, bc10, BCAS2, Bcat, bcd, BcDNA, BcDNA.GH02340, BcDNA.GH02439, BcDNA.GH02712, BcDNA.GH03108, BcDNA.GH04637, BcDNA.GH05095, BcDNA.GH06032, BcDNA.GH06193, BcDNA.GH07466, BcDNA.GH08385, BcDNA.GH08789, BcDNA.GH09358, BcDNA.LD22679, BcDNA.LD23371, BcDNA.LD34475, BcDNA:AT03227, BcDNA:LD21794, bchs, BckdhA,
BckdhB, BCL7-like, bcn92, Bdbt, bdg, Bdp1, bdwf, be, BEAF-32, BEAF-32-RA, beag, beat-Ia, beat-Ia-RA, beat-IIIc, beg, bel, Bem46, ben, Best1, Bet1, Bet3, Bet5, beta'COP, beta-Man, beta-PheRS,
beta-Spec, beta4GalNAcTA, beta4GalT7, betaCOP, betaGlu, betaTub56D, betaTub60D, betaTub97EF, bgm, BHD, Bhmt, bi, bib, bic, BicD, Bicra, BigH1, bigmax, Bin1, bin3, bip1, bip2-RA, Bka, bl-RB, blanks,
Blm, Blos1, Blos2, Blos3, Blos4, blot, blot-RB, blot-RC, blow, blow-RA, blow-RB, blp, blw, Bmcp, bmm, BNIP3, bnl, boca, bocks, BOD1, Boh2, boi, boi-RD, bol, bon,
bonsai, Boot, bor, bora, BORCS5, BORCS6, BORCS7, borr, botv, bou, BoYb, br, Br140, brat, Brca2, Brd7-9, Brd8, Bre1, brk, brm, Brms1, brn, Bro, Brr2, bru-2-RE,
bru-3-RA, bru2, bru3, Bruce, Bruce-RA, brun, brv3, BRWD3, brwl, bs, bsd, bsf, Bsg, bsk, BTBD9, BtbVII, btd, BthD, Btk, btn, btn-RA, Btnd, btz, btz-RB, Bub1,
Bub3, BubR1, Buffy, bug, Bug22, BuGZ, Bulli, bun, bur, bur-RA, bves, bwa, Bx, Bx42, by, bys, c, c(2)M, c(3)G, c11.1, c12.1, c12.2, C15, C1GalTA, C3G,
ca, Ca-alpha1T, CaBP1, cac, cact, cactin, cad, Cad86C, Cad87A, Cadps, Caf1-105, Caf1-105-RA, Caf1-180, Caf1-180-RB, Caf1-55, cag, CAH3, CAHbeta, cal1, CalpA, CalpB, CalpC, Calr, Cals, caly,
Cam, CaMKI, CaMKII, cana, CanA-14F, CanB, CanB2, Cand1, CAP, Cap-D2, Cap-G, Cap-H2, Cap-H2-RB, Cap-RA, Caper, Capr, caps, capt, car, CASK, casp, casp-RB, cass, Cat, cathD,
Catsup, caup, cav, caz, Cbl, Cbp20, Cbp80, Golgin97, cbt, Ccdc114, CCDC53, Ccdc56, Ccdc58, Ccdc85, CCHa1-R, Ccm3, CCT1, CCT2, CCT3, CCT4, CCT5, Cct5-RB, CCT6, CCT7, CCT8,
Ccz1, CD98hc, CDase, Cdc14, Cdc16, cdc16-RA, Cdc27, Cdc37, Cdc42, Cdc45, Cdc5, Cdc50, Cdc6, Cdc7, Cdep, CdGAPr, cdi, cdi-RA, Cdk1, Cdk12, Cdk2, CDK2AP1, Cdk5, Cdk7, Cdk8,
Cdk9, cdm, Cds, CecA1, CecA2, CecC, Ced-12, ced-6, Cen, CenB1A, cenB1A-RB, CenG1A, Cenp-C, Cep135, Cerk, cert, cerv, Cf2, Cfp1, Cftr, cg, cg-RF, CG10005, CG10011, CG10026,
CG10053, CG10057, CG10077, CG10126, CG10137, CG10139, CG10147, CG10151, CG10151-RD, CG10165, CG10171, CG10177, CG10209, CG10220, CG10222, CG10232, CG1024, CG10249-RJ, CG10254, CG10260-RB, CG10265-RB, CG10283, CG10283-RB, CG10286, CG10321,
CG10324, CG10332, CG10333, CG10337, CG10338, CG10340, CG10347, CG10348, CG10353, CG10353-RD, CG10355, CG10365, CG10373-RA, CG10375, CG10383, CG10395, CG10405, CG10413, CG10431, CG10431-RA, CG10433, CG10435, CG10438, CG10444, CG10445,
CG10462, CG10465, CG10466, CG10467, CG10467-RA, CG10470, CG10509, CG10512, CG10512-RA, CG10516, CG10517, CG10527, CG10543, CG10543-RC, CG10550, CG10550-RB, CG10561, CG10565, CG10576, CG10581, CG10584, CG10600, CG10602, CG10621, CG10631,
CG10638, CG10646, CG10660, CG10669, CG10727, CG10731, CG10731-RA, CG10737, CG10738, CG10738-RA, CG1074, CG10747, CG10764, CG10802, CG10804, CG10809, CG10854, CG10859, CG10863, CG10866, CG10874, CG10874-RB, CG10898, CG10903, CG10904,
CG10916, CG1092, CG10927, CG10931, CG10947, CG10948, CG10948-RB, CG10949, CG10959, CG10962, CG10973, CG10979, CG10982, CG10984, CG10984-RB, CG11008-RA, CG1103, CG11030, CG11035, CG1105, CG11050, CG11052, CG11071-RA, CG11076, CG11089,
CG11095, CG11109, CG11110, CG11122, CG11123, CG11125, CG11127, CG11138-RC, CG11151, CG1116, CG11178, CG11180, CG11180-RA, CG11198-RA, CG11200, CG11247, CG11257, CG11257-RA, CG11267, CG11279, CG11279-RA, CG11294, CG11307, CG11352-RD, CG11357,
CG11360, CG11362, CG11367, CG11396, CG11398, CG11403, CG11409, CG11413, CG11414, CG11417, CG1142, CG11436, CG11444, CG11454, CG11456, CG1146, CG11474, CG11504-RA, CG11523, CG11537, CG11537-RA, CG11560, CG11560-RA, CG11562, CG11563,
CG11586, CG11590, CG11593, CG11597, CG11597-RA, CG11601, CG11608, CG11608-RA, CG11617, CG11638, CG11638-RA, CG11655, CG11658, CG11674, CG11679, CG11686, CG11699, CG11700, CG11710, CG11714, CG1172, CG11723, CG11737, CG11756, CG11771,
CG11776-RA, CG11777, CG11777-RA, CG11779, CG11779-RA, CG11779-RB, CG11788, CG11790, CG11791, CG11808, CG11811, CG11815, CG11825, CG11838-RB, CG11839, CG11839-RA, CG11844-RB, CG11857, CG11858, CG11859-RA, CG11870-RC, CG11872-RA, CG11873-RA, CG11882, CG11883,
CG11885, CG11902, CG11920, CG11927, CG11935, CG11961, CG11963-RB, CG11964, CG11970, CG11975, CG11980, CG11983, CG11999, CG12010, CG12010-RB, CG12012, CG12012-RA, CG12016, CG12024, CG12024-RB, CG12025, CG12054, CG12065, CG12075, CG12077-RA,
CG12081, CG12093, CG12099, CG12104, CG12107, CG12112, CG12121, CG12123, CG12128, CG12128-RA, CG12129, CG12134, CG12155, CG12159, CG12159-RA, CG12171, CG12177, CG12182, CG12204, CG12211, CG12213, CG12213-RB, CG12214-RB, CG12219, CG12224,
CG12224-RA, CG12236, CG12237, CG12241, CG12253, CG12258, CG1227, CG12279, CG12288, CG12288-RA, CG12290, CG12299, CG12301, CG12316, CG12320, CG12320-RA, CG12325, CG1233, CG12338-RA, CG12343, CG1236, CG12384, CG12391, CG12395, CG12499,
CG12520, CG12541, CG12547, CG12560, CG12567, CG12567-RC, CG12567-RE, CG12576, CG12608, CG12617, CG12617-RA, CG12643, CG1265, CG12659, CG12676-RA, CG12698, CG12702, CG1271, CG12713, CG12728, CG12730, CG12746, CG1275, CG12765-RA, CG12766,
CG12768, CG12772-RA, CG12773, CG12795, CG12811, CG12818, CG12828, CG12828-RA, CG12848, CG12849, CG12851, CG12863, CG12863-RA, CG12868, CG12877, CG12883, CG12896, CG12909, CG12929, CG12929-RA, CG12929-RB, CG12935, CG12942, CG12948, CG12950-RA,
CG12974, CG12986, CG12991, CG13001, CG13004, CG13004-RA, CG13005, CG13014, CG13016, CG13018, CG13032, CG13085, CG13086, CG13087-RA, CG13088, CG13088-RA, CG1309, CG13097, CG13117, CG13123, CG13124, CG13148, CG1316, CG1317, CG13177,
CG13185, CG13192, CG13197, CG13204, CG13220, CG13252, CG13295, CG13300, CG13315, CG13319, CG13321, CG13326, CG13334, CG13339, CG13339-RA, CG13344, CG13344-RA, CG13365, CG13366-RB, CG13384, CG13384-RF, CG13392, CG13398, CG13414, CG1344,
CG13445, CG13445-RA, CG13484, CG13501, CG13506, CG13531, CG13551, CG13559, CG13559-RA, CG13560, CG13560-RA, CG13585, CG13599, CG1360, CG13603, CG13605, CG13623, CG13630, CG13631, CG13654, CG13667, CG13667-RB, CG13671, CG13689, CG13692,
CG13698, CG13707, CG1371, CG13742, CG13743, CG13748, CG13751, CG13760, CG13760-RB, CG13762-RB, CG13766, CG13770, CG13771, CG13775, CG13775-RA, CG13784, CG13800-RA, CG13806, CG13807, CG13850, CG13868, CG13876, CG13876-RA, CG13877, CG13877-RA,
CG13886, CG13887, CG13887-RB, CG13887-RC, CG13893, CG13895, CG13896, CG13901, CG13907, CG13912, CG13917, CG13928, CG13937, CG13949, CG13955, CG13970, CG13970-RA, CG13982, CG13994, CG14005, CG14036, CG14036-RA, CG14047-RF, CG14053, CG14053-RA,
CG1407, CG14073, CG14074, CG14079, CG14085, CG14103, CG14104, CG14130, CG14132, CG14135, CG1416, CG14174, CG14174-RA, CG1418, CG14182, CG14186, CG14194, CG14196, CG14200, CG14200-RA, CG14207, CG14207-RA, CG14210, CG14220, CG14223,
CG14229, CG14235-RA, CG14244, CG14252, CG14253, CG14275, CG14292, CG14292-RA, CG14309, CG14312, CG14314, CG14322, CG14339, CG14341, CG14353-RA, CG1440, CG14408, CG14408-RC, CG14411, CG14414, CG14434, CG14435, CG14440, CG14441, CG14442,
CG14442-RA, CG14446-RA, CG14450, CG14450-RA, CG14464, CG14478, CG14480, CG14481, CG14483, CG14502, CG14543, CG14545, CG14561, CG14562, CG14610, CG14613, CG14629, CG14630, CG14630-RA, CG14641, CG14645, CG14646, CG14647, CG14650, CG14656-RA,
CG14657, CG14664, CG14664-RA, CG14667, CG14671, CG14693, CG14695, CG14696, CG14696-RA, CG14710, CG14711, CG14712, CG14721, CG14755-RA, CG14762, CG14762-RA, CG14764, CG14764-RA, CG14764-RB, CG14767, CG14767-RB, CG14795, CG14805, CG14817, CG14829,
CG1486, CG14860, CG14864, CG14864-RA, CG14879, CG14883, CG14893, CG14903, CG14907, CG14907-RB, CG1492, CG14929-RA, CG14965, CG14966, CG14967-RA, CG14968, CG14969, CG14971, CG14982, CG14985, CG14985-RB, CG14990, CG14990-RA, CG14995, CG14995-RC,
CG14995-RD, CG15011, CG15012, CG15019, CG15025, CG15073, CG15082, CG15083, CG15097, CG15098, CG15107, CG15111, CG15117, CG15117-RC, CG15118, CG15120, CG15120-RA, CG1513, CG15141, CG15160, CG15199, CG15201, CG15202, CG15208, CG15211,
CG15213, CG15237, CG15308, CG15308-RB, CG15317, CG1532, CG15335-RB, CG15343, CG15347, CG15347-RB, CG15356, CG15356-RA, CG15362, CG15365, CG15375, CG15386, CG15390, CG15432, CG15435, CG15443, CG15445, CG15456, CG15456-RA, CG15460-RB, CG15460-RC,
CG15465, CG15482, CG15514, CG15517, CG15523-RB, CG15525, CG15528, CG15533, CG15533-RA, CG15535, CG15536, CG15561, CG15601, CG15609-RE, CG15611, CG15643, CG15653, CG15653-RA, CG15673, CG15673-RC, CG15675, CG15706, CG1571, CG15715, CG15717,
CG1572, CG15739, CG15742, CG15742-RC, CG15744-RA, CG15747, CG1575, CG15771, CG1578, CG15784, CG15814, CG1582, CG15822, CG15828-RB, CG15861, CG15877, CG15881-RA, CG15891, CG15891-RA, CG15892, CG15912, CG15916, CG15922, CG15923, CG15930,
CG1602, CG1603, CG1607, CG1620, CG1622, CG1628, CG1632, CG1636, CG1637, CG1648, CG1662, CG1663, CG16700, CG1671, CG16711, CG16717, CG16718-RB, CG16721, CG16734, CG16734-RA, CG16736, CG16736-RA, CG16751, CG16758, CG16758-RE,
CG1677, CG16787, CG16804, CG16812, CG16833-RB, CG16863, CG16888, CG16890, CG16896, CG16903, CG16908-RA, CG16936-RA, CG16952, CG16953, CG16971, CG16972, CG16974, CG16974-RA, CG16985, CG16986, CG16989, CG17002, CG17019, CG1703, CG17036,
CG17068, CG17078, CG17090-RA, CG17110, CG17127, CG17127-RA, CG17142-RB, CG17159, CG17186, CG17187, CG17207, CG17209-RC, CG17219, CG17224, CG17230, CG17233, CG17249, CG17261, CG17261-RA, CG17264, CG17266, CG17271, CG17292, CG17323-RA, CG17325,
CG17327, CG17328, CG17337-RA, CG17338, CG17343, CG17364, CG1737, CG17370-RC, CG1738, CG17385, CG17454-RA, CG17490, CG17493, CG17494-RB, CG1750, CG17508, CG17508-RA, CG17544, CG17562, CG17568, CG17574, CG17597, CG17600, CG17612, CG17612-RA,
CG17625, CG17636, CG17636-RA, CG1764, CG17646, CG17646-RA, CG17648, CG17660, CG17667-RB, CG17681, CG17681-RA, CG17689-RA, CG17691-RA, CG17691-RE, CG17691-RG, CG17712, CG17721, CG17734, CG17734-RB, CG17735-RB, CG17746, CG17754, CG17754-RA, CG17776, CG17778,
CG17786, CG17807, CG17816, CG17829-RC, CG17834, CG17838-RE, CG17838-RF, CG17841, CG17855, CG17883, CG1792, CG17928, CG17977, CG18004, CG18004-RA, CG18011, CG18048, CG18065-RA, CG18081, CG1809, CG1812, CG18135, CG18135-RA, CG18135-RC, CG18135-RD,
CG18170, CG18178, CG18213, CG18213-RB, CG18249, CG18249-RA, CG18259, CG18262, CG18278, CG18343, CG1835, CG1840, CG18418, CG18418-RA, CG18428, CG18428-RA, CG18476, CG18528, CG18547, CG18549, CG18659, CG18659-RA, CG18731, CG18731-RA, CG18766,
CG18815-RA, CG18870, CG1896, CG1902, CG1907, CG1910, CG1927, CG1943, CG1951, CG1965, CG1998, CG2003, CG2004, CG2006, CG2017, CG2059, CG2065, CG2076, CG2082, CG2100, CG2116, CG2124, CG2126, CG2129, CG2147,
CG2159, CG2162, CG2186, CG2202, CG2211, CG2217, CG2218, CG2224, CG2225, CG2246, CG2247, CG2260, CG2310, CG2321, CG2444, CG2493, CG2519, CG2604, CG2611, CG2617, CG2641, CG2656, CG2685, CG2694, CG2698,
CG2701, CG2712, CG2747, CG2765, CG2767, CG2790, CG2794, CG2807, CG2818, CG2852, CG2865, CG2875, CG2887, CG2889, CG2906, CG2909, CG2921, CG2924, CG2926, CG2931, CG2972, CG2991, CG2993, CG30001, CG30005-RA,
CG30015, CG30016, CG30020, CG30022, CG30046-RB, CG30051-RC, CG30059, CG3008, CG3009, CG30091, CG30091-RA, CG30094-RA, CG30096, CG30099, CG30100, CG30105, CG30108, CG30109, CG30115-RE, CG30120, CG30122, CG30122-RB, CG30156, CG30183, CG30187,
CG30187-RC, CG30279, CG30289, CG3032, CG30338, CG30346, CG30349, CG3036, CG30360-RC, CG30373, CG30379, CG3038, CG30381-RB, CG30387-RG, CG30389, CG30392, CG30392-RA, CG30394, CG3040, CG30414-RA, CG30427, CG30427-RC, CG30440, CG3045, CG30466,
CG30466-RA, CG30484, CG30484-RA, CG30492, CG30492-RE, CG3065, CG3085, CG31033-RB, CG31033-RE, CG31038, CG31038-RC, CG3104, CG31041, CG31041-RA, CG31063, CG31064, CG31064-RE, CG31075, CG31098, CG31100, CG31109, CG31111, CG31122, CG31123, CG31125,
CG31126, CG31126-RA, CG31140, CG31140-RC, CG31141, CG31149-RA, CG31169, CG31169-RB, CG31176, CG31188, CG31195, CG31211, CG31220-RA, CG31224, CG31279, CG31279-RB, CG31287, CG31287-RA, CG31337, CG31342, CG31367-RA, CG31368, CG31381, CG31381-RA, CG31388-RA,
CG31392, CG31392-RA, CG31410-RB, CG31516, CG31522, CG31522-RD, CG31550, CG31619-RB, CG31626, CG31626-RB, CG3163, CG31635, CG31636-RA, CG31637, CG31638, CG3164, CG3165, CG31650, CG31673, CG31678, CG3168, CG31688, CG31689, CG31705, CG31710,
CG31715, CG31717, CG31729, CG31751, CG31759, CG31759-RC, CG3176, CG31763-RA, CG31789, CG31793, CG31798, CG31800, CG31807, CG31808-RC, CG31812-RB, CG31848, CG31848-RA, CG31898, CG31917, CG31922, CG31955, CG31974, CG3198, CG31998, CG31998-RA,
CG32016-RC, CG32017, CG32022, CG32039-RA, CG32043-RC, CG32066, CG32069, CG32091, CG32095, CG32099, CG32100, CG32104, CG32104-RB, CG32107, CG32107-RA, CG32108-RA, CG32109, CG32115, CG32133-RA, CG32147, CG32158-RE, CG32161, CG32164-RA, CG32176, CG32194,
CG32195, CG32195-RA, CG32202, CG32221, CG3223, CG32243, CG3225, CG3226, CG32263-RA, CG32264, CG32264-RB, CG32264-RE, CG32264-RF, CG32267, CG32276, CG32280, CG32301, CG32301-RC, CG32306-RD, CG32313, CG32316, CG32365, CG32369, CG32409, CG32425,
CG32428, CG32428-RA, CG32436, CG32448, CG32452, CG32452-RB, CG32473, CG32473-RA, CG32473-RB, CG32473-RC, CG32483, CG32512, CG32521-RA, CG3253, CG32536, CG32541-RA, CG32547, CG32549-RA, CG32554, CG32573, CG32573-RA, CG32576, CG32579, CG32625, CG32626-RD,
CG32638, CG32647, CG32679, CG32679-RA, CG32685-RC, CG32700, CG32705, CG32708, CG32708-RA, CG32717-RA, CG32741-RA, CG32763-RA, CG32767, CG32767-RB, CG3277, CG32772, CG32782-RC, CG32808, CG32808-RA, CG32812, CG32813, CG32813-RC, CG32813-RD, CG32813-RE, CG32832,
CG32856, CG32920, CG32955, CG32982, CG33017, CG33017-RB, CG33047, CG33056-RE, CG33062, CG33067, CG3308, CG33080, CG33082-RA, CG3309, CG33111, CG33116, CG33138-RA, CG33144, CG33154, CG33155, CG33158, CG33170, CG33170-RA, CG33171-RE, CG33172,
CG33177, CG33199, CG33203, CG33217, CG33228, CG33228-RA, CG33230, CG33232-RA, CG33256-RA, CG33260-RB, CG33260-RC, CG33272, CG33298, CG33303-RA, CG3335, CG33453, CG33465, CG33465-RB, CG33474, CG33474-RA, CG3348, CG33493, CG33493-RA, CG33494, CG33514,
CG33515-RA, CG33523, CG33523-RD, CG33542-RA, CG33558-RA, CG3356, CG3358, CG33632, CG33635, CG33635-RA, CG33639, CG3364, CG33679, CG33679-RA, CG33691-RB, CG33695, CG33714-RA, CG3376, CG33784, CG33786-RA, CG33791, CG33791-RB, CG33792, CG3386, CG33932,
CG33941, CG33960-RB, CG33964, CG33969, CG3397, CG33977-RA, CG33981, CG33995, CG34001, CG34001-RA, CG34005, CG34005-RA, CG34005-RB, CG34015, CG3402, CG34033, CG34033-RA, CG34039-RA, CG34054, CG34054-RA, CG3407, CG3408, CG34117, CG34117-RA, CG34126,
CG34126-RB, CG34132, CG34133, CG34136-RA, CG34140, CG34144-RA, CG34150, CG34164, CG34174, CG34179, CG3419, CG34192-RA, CG34195, CG34199, CG3420, CG34200, CG34203, CG34228, CG34229, CG34231, CG34232, CG34250, CG34263, CG34288, CG34290,
CG34308, CG34310, CG34313, CG34315, CG34317-RA, CG34339-RB, CG34345, CG34346-RD, CG34347, CG34348, CG34352-RA, CG34353, CG34355, CG34359-RC, CG3436, CG3437, CG34370, CG34371-RA, CG34376, CG34386, CG34396, CG34404, CG34408, CG34417, CG34424-RA,
CG3448, CG3500, CG3505, CG3520, CG3529, CG3548, CG3552, CG3566, CG3587, CG3589, CG3594, CG3603, CG3609, CG3618, CG3625, CG3626, CG3632, CG3641, CG3651, CG3655, CG3662, CG3663, CG3698, CG3702, CG3704,
CG3719, CG3726, CG3732, CG3735, CG3744, CG3764, CG3770, CG3776, CG3777, CG3788, CG3793, CG3803, CG3808, CG3815, CG3823, CG3847, CG3860, CG3862, CG3884, CG3884-RB, CG3894, CG3902, CG3909, CG3918, CG3919
